dirofilariasis
Homo sapiens, Harmonizome dataset DISEASES Text-mining Gene-Disease Association Evidence Scores

A filariasis that is a zoonotic infection caused by nematodes Dirofilaria immitis or Dirofilaria repens, which are transmitted to humans from dogs, cats, wolves and coyotes by infected mosquitoes. The disease manifests as either subcutaneous nodules or pulmonary lesions. (Human Disease Ontology, DOID_1082)

Set type: disease
Association: gene-disease associations from automated text-mining of biomedical literature
Measurement: association by text-mining

Genes (18):
- NSUN2 (NOP2/Sun RNA methyltransferase 2)
- STAB2 (stabilin 2)
- ANO1 (anoctamin 1)
- TPT1 (tumor protein, translationally-controlled 1)
- AMD1 (adenosylmethionine decarboxylase 1)
- TES (testin LIM domain protein)
- HP (haptoglobin)
- HPR (haptoglobin-related protein)
- PRRC2A (proline rich coiled-coil 2A)
- ALPG (alkaline phosphatase, germ cell)
- ALPP (alkaline phosphatase, placental)
- ALPL (alkaline phosphatase, biomineralization associated)
- PON1 (paraoxonase 1)
- TNNI3 (troponin I3, cardiac type)
- GLB1 (galactosidase beta 1)
- MB (myoglobin)
- EDN1 (endothelin 1)
- TNNT2 (troponin T2, cardiac type)
